GO0015171 amino acid transmembrane transporter activity
Homo sapiens, miEAA, miRWalk GO mature

microRNAs (20):
hsa-let-7b-5p, hsa-let-7e-5p, hsa-miR-101-3p, hsa-miR-124-3p, hsa-miR-125b-5p, hsa-miR-126-3p, hsa-miR-16-5p, hsa-miR-18a-3p, hsa-miR-193b-3p, hsa-miR-26b-5p, hsa-miR-296-3p, hsa-miR-30a-3p, hsa-miR-30a-5p, hsa-miR-335-5p, hsa-miR-363-3p, hsa-miR-375-3p, hsa-miR-626, hsa-miR-671-5p, hsa-miR-7-5p, hsa-miR-98-5p
